Organism: Saccharomyces cerevisiae S288C
Source: Saccharomyces Genome Database phenotype annotations

Genes whose perturbation gives this phenotype (1):
- SHR3 (Shr3p): unspecified, classical genetics PMID:5541525

Phenotype: utilization of nitrogen source: decreased (D-phenylalanine)
Parent terms: is a utilization of nitrogen source: decreased
